Organism: Homo sapiens
Source: ChEA3 tissue library, skin
Content: genes co-expressed with the factor in samples of this tissue

Co-expressed genes (300):
MCMBP, HNRNPD, RPIA, RAD23B, TAF4, HNRNPM, RRS1, HNRNPUL1, HNRNPA3, SPIN4, FUBP3, STAU1, UBP1, HNRNPA0, RBM17, HNRNPK, SACK1D, TARDBP, YTHDF1, NSUN2, HEXIM1, RPRD1B, PA2G4, SMG7, CEP55,
HDGF, RAC1, PSME3, ARF3, CNOT11, SMC1A, KHDRBS1, SRSF2, CS, YWHAG, MRFAP1, SLC7A1, TUSC1, PRPF19, SRSF1, HNRNPUL2, SRSF9, HNRNPH3, MTMR1, ANP32B, COQ2, HNRNPAB, GLE1, DYNLL2, HNRNPA1P33,
UBE2I, LMNB2, HNRNPA1, MDC1, RRM2, MAP2K1, NUCLEOLIN, CDCA4, GOLPH3, EIF5A, DEK, MCM4, JPT2, CMIP, NPTN, ELAVL1, XK, RACGAP1, SRPK1, ABCB10, U2AF2, GCH1, CMAS, LSM14A, CNOT6,
RALA, LARP1, SERBP1, WDR5, KHSRP, TSPAN13, RAB6A, LPAR5, ATAD3A, TCF19, ZNF367, FIGNL1, PI4K2B, HNRNPL, TPM3, CCDC86, PTBP1, SMC2, H2AX, SF1, TUBGCP3, RB1, RFC3, TAF15, RUMY2,
RAB10, HNRNPUL2-BSCL2, ANP32A, RAB7A, SMIM13, STIP1, RMI1, HSP90AA1, CENPA, GPAT3, CPOX, FEN1, PDAP1, SORD, RAVER1, TOMM40, MTPN, DLG5, LDLRAD3, AK4, UBE4B, NUP188, ZBTB18, NMU, PLAAT1,
WBP11, PDSS1, SERTAD4, SSRP1, DENR, IRAK1, WDR77, NCAPD2, ADSS2, CUL4A, PKMYT1, NHLH2, CDCA5, RAB14, TSLIG3A, CD9, STK24, MYBL2, SASS6, CHERP, GAR1, HNRNPR, PPP3CB, NEMP1, ZFP91,
SERPINB13, SF3B4, PREP, SF3A1, PUS7, VARS1, KIF11, CCNK, CDC6, TACC3, PRMT6, TRIP13, RWDD4, YTHDC1, RUMY4, ARL6IP6, ASF1B, ARHGEF35, PTMA, TSLIG3B, FAM120A, UHRF1, THAP10, CTDNEP1, PTPN12,
PSMD5, NUDC, RP11-564D11.3, RPS6KA4, PPP1R14C, BPIFC, MSN, MAGEF1, DUT, DCLRE1B, EI24, ARHGDIA, RP11-424C20.2, FBRSL1, PGAM5, SLAIN2, PLK4, KIFC1, SF3A2, UBE2E2, TYMS, NUP153, TMPOP2, NAP1L2, PKIA,
CLCN4, EFHD2, CLCA3P, CLINT1, PFN1, CHTF8, NRGN, ANO1, RCCD1, UBE2S, MAL2, SRRM1, OBI1, RPL27, H3-3A, SRRT, MCIDAS, PPM1G, PPP6C, RP11-569G9.7, CCDC6, REEP1, SLC25A22, C11orf71, DAZAP1,
TUBB4B, QSOX2, RHNO1, NOLC1, PLK1, CLUH, SENP1, TAF5, TMPRSS11GP, CDC50B, PROM2, ATF1, ZC3H18, RTN3, RRAGA, MTA2, OTX1, SIPA1L3, ZMYND19, ATAD2, CLDN8, ERI2, MFN2, OTUD1, MAPRE1,
SPIN1, PLEKHF2, SLC22A3, PRR22, SZRD1, CCNA2, CMPK1, CALM3, PCYT1A, LRRC59, PATL1, ALYREF, YTHDF2, KIF21A, RNF11, ATP1B1, SLBP, ERH, PTGES3, SENP3, VBP1, SUV39H1, FKBP1A, SART1, YWHAH,
LAPTM4A, NDOR1, AC109829.1, RP11-35D5.4, CENPQ, RPL24, PSMD3, CDCA7, PKM, PREPL, PABPN1, RAB1A, GEMIN4, MED14, CHMP4B, ATP1B3, PDCL2, PKP4, GJA1, DNMT1, CRKL, PHF13, SGPP1, KLF5, RALYL

Transcription factor: TFDP1 (transcription factor Dp-1)
